Relations of Homo sapiens NBL1 in curated interaction databases, through Pathway Commons

NBL1 interacts with APP (IntAct) [PMID 32814053]; BAG6 (BioGRID/HPRD) [PMID 10390159]; CAMK2A (IntAct) [PMID 32814053]; CHAT (IntAct) [PMID 32814053]; DMWD (IntAct) [PMID 32814053]; DPEP2NB (IntAct/BioGRID) [PMID 32296183]; FGFR3 (IntAct) [PMID 32814053]; GRIN2C (IntAct) [PMID 32814053]; HNRNPH1 (BioGRID) [PMID 26760575]; HPCAL1 (IntAct/BioGRID) [PMID 32296183]; KRTAP11-1 (IntAct/BioGRID) [PMID 32296183]; LRIG1 (IntAct/BioGRID) [PMID 32296183]; MEOX2 (BioGRID) [PMID 32296183]; MRPL12 (IntAct/BioGRID) [PMID 32296183]; NCALD (IntAct/BioGRID) [PMID 32296183]; NCS1 (IntAct/BioGRID) [PMID 25416956]; PLA2G2F (IntAct/BioGRID) [PMID 32296183]; S100B (IntAct) [PMID 32814053]; SDC2 (IntAct) [PMID 32814053]; SLPI (IntAct/BioGRID) [PMID 32296183]; SPRED1 (IntAct) [PMID 32814053]; SYK (IntAct) [PMID 32814053]; TOP3B (BioGRID) [PMID 35748872]; TRIM25 (BioGRID) [PMID 29117863]; UBQLN1 (IntAct/BioGRID/HPRD) [PMID 9303440, 10390159, 25416956, 32296183].
NBL1 interacts with UBQLN2 (IntAct/BioGRID) [PMID 32296183]; ZMIZ2 (IntAct/BioGRID) [PMID 25416956].